# GO0051271 negative regulation of cellular component movement

Organism: Rattus norvegicus
Source: miEAA, miRWalk GO mature

microRNAs (2):
- rno-miR-221-3p
- rno-miR-222-3p
